Organism: Mus musculus
Source: Gene Ontology annotations
Aspect: biological process
Evidence codes: IDA direct assay

Genes annotated directly (1):
- Ntmt1 (N-terminal Xaa-Pro-Lys N-methyltransferase 1): involved in, IDA PMID:20668449

GO term: N-terminal peptidyl-alanine trimethylation
The trimethylation of the N-terminal alanine of proteins to form the derivative peptidyl-N,N,N-trimethyl-L-alanine.
Identifier: GO:0018012
Parent terms: is a N-terminal protein amino acid modification
